# neurodevelopmental disorder with midbrain and hindbrain malformations

Organism: Homo sapiens
Source: GenCC gene-disease validity submissions

Genes (1):
- ARHGEF2 (Rho/Rac guanine nucleotide exchange factor 2): limited (autosomal recessive, Labcorp Genetics (formerly Invitae)) PMID:28453519 PMID:29421787

Identifier: MONDO:0056797
